# hsa-miR-1245

Organism: Homo sapiens
Source: Harmonizome dataset TargetScan Predicted Conserved microRNA Targets
Set type: microRNA
Association: target gene-microRNA associations predicted using conserved miRNA seed sequences
Measurement: association by computational motif search

microRNA 1245a. microRNAs (miRNAs) are short (20-24 nt) non-coding RNAs that are involved in post-transcriptional regulation of gene expression in multicellular organisms by affecting both the stability and translation of mRNAs. miRNAs are transcribed by RNA polymerase II as part of capped and polyadenylated primary transcripts (pri-miRNAs) that can be either protein-coding or non-coding. The primary transcript is cleaved by the Drosha ribonuclease III enzyme to produce an approximately 70-nt stem-loop precursor miRNA (pre-miRNA), which is further cleaved by the cytoplasmic Dicer ribonuclease to generate the mature miRNA and antisense miRNA star (miRNA*) products. The mature miRNA is incorporated into a RNA-induced silencing complex (RISC), which recognizes target mRNAs through imperfect base pairing with the miRNA and most commonly results in translational inhibition or destabilization of the target mRNA. The RefSeq represents the predicted microRNA stem-loop. [provided by RefSeq, Sep 2009] (NCBI Entrez Gene Database, 100302219)

Genes (139):
C11orf24, ZMYND12, EAF1, CEP104, APP, MMAB, SCARB2, MIA3, BRCA2, MACIR, SLFN5, AMMECR1L, PIPOX, KLF3, KLF13, ABHD5, MPI, SDC2, TIMM8A, NRIP3, ZNF740, C5orf63, EP300, MSL2, APPBP2,
TERF1, BTG1, GJC1, GRB10, MEIOC, RALGAPB, SMARCC1, VAT1L, CCDC50, TMPO, IRX2, MARCHF5, RAB11A, LINC01465, FZD4, ATXN2, SPRY3, JAG1, TRIM27, UHMK1, ZSCAN25, CALCR, CEMIP, FGF2, WIPF2,
IRF2BP2, RIOX2, FLT3, SMARCA5, ZKSCAN1, CREBBP, TMEM135, PARD6B, MRPL52, EXOC8, FBN1, LHFPL3, CHMP7, ATP2C1, TGIF2, LRRC8D, CLTC, ANO6, RFX1, GRAMD2A, APBB1, PPM1A, GALNT7, DIRAS1, KCNA7,
SLITRK3, HYOU1, FUBP1, EPC2, ADGRL2, PAM, LRRTM4, APBA2, GSK3B, CYRIA, NCKAP1L, ENPP6, NAB1, CSRP1, CCDC142, UXS1, TGFB2, ZEB2, CNP, SAR1B, BCL2L11, VAPA, HOXC8, FAM168B, ENAH,
SMARCC2, NECAP1, PRC1, FAM120C, LAMTOR3, UNC5C, ROBO1, CCNT2, TMEM260, ATP1B2, RREB1, PDE5A, TRAF6, NEXMIF, BRPF3, ERLIN1, STRN3, YIPF5, MIP, RASL10B, UBE2G1, ANKRD44, DUSP9, SOCS4, FKTN,
INTS6, EPM2AIP1, RBMS1, ZFP91, FOXP2, SLC1A2, LSAMP, ARHGEF12, HIP1, VANGL1, ATP13A3, NFIB, RBM12, POU2F1

Link: http://www.targetscan.org/cgi-bin/targetscan/vert_70/targetscan.cgi?mirg=hsa-miR-1245
